Organism: Homo sapiens
Source: Harmonizome dataset DISEASES Text-mining Gene-Disease Association Evidence Scores 2025
Set type: disease
Association: gene-disease associations from automated text-mining of biomedical literature
Measurement: association by text-mining

Genes (58):
SLC5A2, SLC5A1, CLEC7A, DPP4, INS, ECE1, CD4, GYPC, GCG, GMEB2, IL6, IL10, RNASE7, IL1B, ALB, IFNG, GLP1R, CXCL8, IL17A, TCF25, TNF, CAMP, CYP51A1, CLEC6A, CARD9,
HTN3, DEFB4A, PCLAF, BOLA1, GBP5, CD8A, PECR, PAN3, GFM1, LTF, IL2, ZNF737, FOXN2, S100A7, ZNF341, ESR1, IL4, SLC5A11, TFDP2, DEFA5, SI, IL1A, MGAM, IL22, TLR2,
SLPI, CCL5, ACKR1, IL17RA, CSF2, TLR4, GPT, SLC5A10

Gene set: Vulvovaginitis
